Organism: Mus musculus
Source: Gene Ontology annotations
Aspect: molecular function
Evidence codes: IDA direct assay; IEA electronic annotation; IGI genetic interaction; ISA sequence alignment

Genes annotated directly (18):
- Esp1 (exocrine gland secreted peptide 1): enables, IDA PMID:16208374; IGI with Vmn2r116 PMID:20596023; IEA
- Esp15 (exocrine gland secreted peptide 15): enables, IDA (occurs in vomeronasal sensory neuron) PMID:17935991; IEA; ISA PMID:17935991
- Esp16 (exocrine gland secreted peptide 16): enables, IDA (occurs in vomeronasal sensory neuron) PMID:17935991; IEA; ISA PMID:17935991
- Esp18 (exocrine gland secreted peptide 18): enables, IDA (occurs in vomeronasal sensory neuron) PMID:17935991; IEA; ISA PMID:17935991
- Esp22 (exocrine gland secreted peptide 22): enables, IDA PMID:24089208; IDA (occurs in vomeronasal sensory neuron) PMID:24089208; IEA
- Esp23 (exocrine gland secreted peptide 23): enables, IDA PMID:17935991; IEA; ISA PMID:17935991
- Esp24 (exocrine gland secreted peptide 24): enables, IDA (occurs in vomeronasal sensory neuron) PMID:17935991; IEA; ISA PMID:17935991
- Esp3 (exocrine gland secreted peptide 3): enables, IDA (occurs in vomeronasal sensory neuron) PMID:17935991; IEA; ISA PMID:17935991
- Esp31 (exocrine gland secreted peptide 31): enables, IDA PMID:17935991; IEA; ISA PMID:17935991
- Esp34 (exocrine gland secreted peptide 34): enables, IDA PMID:17935991; IEA; ISA PMID:17935991
- Esp36 (exocrine gland secreted peptide 36): enables, IDA PMID:17935991; IEA; ISA PMID:17935991
- Esp38 (exocrine gland secreted peptide 38): enables, IDA PMID:17935991; IEA; ISA PMID:17935991
- Esp4 (exocrine gland secreted peptide 4): enables, IDA (occurs in vomeronasal sensory neuron) PMID:17935991; IEA; ISA PMID:17935991
- Esp6 (exocrine gland secreted peptide 6): enables, IDA (occurs in vomeronasal sensory neuron) PMID:17935991; IEA; ISA PMID:17935991
- Esp8 (exocrine gland secreted peptide 8): enables, IDA (occurs in vomeronasal sensory neuron) PMID:17935991; IEA; ISA PMID:17935991
- Gm21903: enables, IEA
- Gm49835: enables, IEA
- Mup1 (major urinary protein 1): enables, IDA (occurs in vomeronasal sensory neuron) PMID:17935991

Further genes annotated to more specific terms (1):
Mup20

GO term: pheromone activity
The activity of binding to and activating specific cell surface receptors, thereby inducing behavioral, developmental, or physiological response(s) from a responding organism or cell. The substance may be released or retained on the cell surface. Pheromones may serve as a specific attractant, social communicator, or sexual stimulant.
Identifier: GO:0005186
Parent terms: is a receptor ligand activity
Child terms with annotated genes: mating pheromone activity (1)
